GO term: female pronucleus assembly
Species: Mus musculus
Database: Gene Ontology annotations
Description: Assembly of the haploid nucleus of the unfertilized egg.
Identifier: GO:0035038
Parent terms: is a nucleus organization; is a organelle assembly; part of single fertilization
Aspect: biological process
Evidence codes: IMP mutant phenotype; ISO sequence orthology

Genes annotated directly (2):
- Wbp2nl (WBP2 N-terminal like): acts upstream of or within, ISO PMID:17289678
- Wee2 (WEE1 homolog 2 (S. pombe)): involved in, IMP PMID:21454751
